# mmu-miR-292a-3p

Organism: Mus musculus
Source: DIANA-TarBase v9

Targets supported by HITS-CLIP (2):
- Naa50 (N(alpha)-acetyltransferase 50, NatE catalytic subunit)
- Eps15 (EGFR pathway substrate 15)
